Artibeus fimbriatus: curated Gene Ontology annotations
Source: UniProt-GOA
Evidence codes: ISS sequence or structural similarity

mitochondrial inner membrane (cellular component, GO:0005743)
- MT-CYB (Cytochrome b): located in, ISS
